sialic acid binding (GO:0033691)
Homo sapiens, miEAA, GO Annotations indirect mature

microRNAs (320):
hsa-let-7c-3p, hsa-miR-1-3p, hsa-miR-106a-3p, hsa-miR-1200, hsa-miR-122-5p, hsa-miR-1237-5p, hsa-miR-1247-3p, hsa-miR-1256, hsa-miR-125b-2-3p, hsa-miR-1267, hsa-miR-1273h-5p, hsa-miR-1281, hsa-miR-129-5p, hsa-miR-1298-5p, hsa-miR-1302, hsa-miR-1304-3p, hsa-miR-130a-3p, hsa-miR-130b-3p, hsa-miR-1321, hsa-miR-135a-5p, hsa-miR-142-3p, hsa-miR-142-5p, hsa-miR-143-5p, hsa-miR-145-3p, hsa-miR-149-3p,
hsa-miR-150-5p, hsa-miR-155-5p, hsa-miR-16-5p, hsa-miR-17-3p, hsa-miR-17-5p, hsa-miR-181c-5p, hsa-miR-1827, hsa-miR-183-5p, hsa-miR-185-5p, hsa-miR-186-3p, hsa-miR-186-5p, hsa-miR-1908-5p, hsa-miR-1910-3p, hsa-miR-196a-3p, hsa-miR-1976, hsa-miR-19a-3p, hsa-miR-2116-3p, hsa-miR-214-5p, hsa-miR-215-5p, hsa-miR-216a-5p, hsa-miR-221-3p, hsa-miR-222-3p, hsa-miR-2276-5p, hsa-miR-2467-5p, hsa-miR-25-5p,
hsa-miR-2681-5p, hsa-miR-26a-5p, hsa-miR-26b-5p, hsa-miR-298, hsa-miR-301a-3p, hsa-miR-301b-3p, hsa-miR-302c-5p, hsa-miR-3065-5p, hsa-miR-30b-3p, hsa-miR-30c-1-3p, hsa-miR-30c-2-3p, hsa-miR-31-5p, hsa-miR-3117-5p, hsa-miR-3121-5p, hsa-miR-3122, hsa-miR-3133, hsa-miR-3135b, hsa-miR-3140-3p, hsa-miR-3143, hsa-miR-3147, hsa-miR-3160-3p, hsa-miR-3165, hsa-miR-3176, hsa-miR-3180, hsa-miR-3180-3p,
hsa-miR-3188, hsa-miR-3190-3p, hsa-miR-3190-5p, hsa-miR-3192-5p, hsa-miR-3196, hsa-miR-32-3p, hsa-miR-3202, hsa-miR-329-3p, hsa-miR-335-5p, hsa-miR-340-5p, hsa-miR-34b-3p, hsa-miR-3529-3p, hsa-miR-3612, hsa-miR-3614-5p, hsa-miR-362-3p, hsa-miR-363-5p, hsa-miR-3652, hsa-miR-3666, hsa-miR-367-5p, hsa-miR-3672, hsa-miR-3680-3p, hsa-miR-3686, hsa-miR-3689a-3p, hsa-miR-3689b-3p, hsa-miR-3689c,
hsa-miR-377-5p, hsa-miR-378a-5p, hsa-miR-383-3p, hsa-miR-3911, hsa-miR-3913-5p, hsa-miR-3922-3p, hsa-miR-3926, hsa-miR-3940-3p, hsa-miR-3975, hsa-miR-425-5p, hsa-miR-4252, hsa-miR-4254, hsa-miR-4257, hsa-miR-4269, hsa-miR-4273, hsa-miR-4279, hsa-miR-4289, hsa-miR-4295, hsa-miR-4298, hsa-miR-4302, hsa-miR-4306, hsa-miR-4308, hsa-miR-431-5p, hsa-miR-4311, hsa-miR-4323,
hsa-miR-4324, hsa-miR-4326, hsa-miR-4329, hsa-miR-4421, hsa-miR-4423-5p, hsa-miR-4425, hsa-miR-4430, hsa-miR-4438, hsa-miR-4443, hsa-miR-4457, hsa-miR-4469, hsa-miR-4476, hsa-miR-4485-5p, hsa-miR-4487, hsa-miR-4488, hsa-miR-4505, hsa-miR-450a-1-3p, hsa-miR-450b-5p, hsa-miR-4510, hsa-miR-451b, hsa-miR-4524a-3p, hsa-miR-454-3p, hsa-miR-455-3p, hsa-miR-4632-3p, hsa-miR-4644,
hsa-miR-4649-3p, hsa-miR-4652-3p, hsa-miR-4659a-5p, hsa-miR-4659b-5p, hsa-miR-4677-5p, hsa-miR-4691-5p, hsa-miR-4697-5p, hsa-miR-4706, hsa-miR-4709-3p, hsa-miR-4719, hsa-miR-4722-3p, hsa-miR-4728-5p, hsa-miR-4735-5p, hsa-miR-4739, hsa-miR-4742-3p, hsa-miR-4743-3p, hsa-miR-4749-5p, hsa-miR-4752, hsa-miR-4756-5p, hsa-miR-4758-3p, hsa-miR-4759, hsa-miR-4772-3p, hsa-miR-4776-3p, hsa-miR-4778-3p, hsa-miR-4786-5p,
hsa-miR-4788, hsa-miR-4793-3p, hsa-miR-485-5p, hsa-miR-487a-5p, hsa-miR-487b-5p, hsa-miR-490-3p, hsa-miR-495-3p, hsa-miR-495-5p, hsa-miR-498-5p, hsa-miR-5002-5p, hsa-miR-500a-3p, hsa-miR-500b-3p, hsa-miR-504-3p, hsa-miR-504-5p, hsa-miR-507, hsa-miR-508-5p, hsa-miR-513b-5p, hsa-miR-514a-3p, hsa-miR-514b-3p, hsa-miR-5186, hsa-miR-5197-3p, hsa-miR-5197-5p, hsa-miR-520g-3p, hsa-miR-520h, hsa-miR-543,
hsa-miR-544b, hsa-miR-545-3p, hsa-miR-548s, hsa-miR-552-5p, hsa-miR-555, hsa-miR-557, hsa-miR-5571-5p, hsa-miR-558, hsa-miR-5582-5p, hsa-miR-5584-5p, hsa-miR-5586-3p, hsa-miR-5589-5p, hsa-miR-5590-3p, hsa-miR-5590-5p, hsa-miR-562, hsa-miR-5688, hsa-miR-5697, hsa-miR-5698, hsa-miR-5699-3p, hsa-miR-5701, hsa-miR-574-5p, hsa-miR-5787, hsa-miR-583, hsa-miR-590-3p, hsa-miR-6077,
hsa-miR-6086, hsa-miR-6089, hsa-miR-6127, hsa-miR-6129, hsa-miR-6130, hsa-miR-6133, hsa-miR-619-3p, hsa-miR-627-3p, hsa-miR-630, hsa-miR-642a-3p, hsa-miR-642a-5p, hsa-miR-642b-3p, hsa-miR-643, hsa-miR-644a, hsa-miR-6499-3p, hsa-miR-650, hsa-miR-6500-3p, hsa-miR-6501-5p, hsa-miR-6504-3p, hsa-miR-6511a-5p, hsa-miR-6512-3p, hsa-miR-6513-5p, hsa-miR-6514-3p, hsa-miR-6516-5p, hsa-miR-652-5p,
hsa-miR-658, hsa-miR-660-3p, hsa-miR-663a, hsa-miR-664a-3p, hsa-miR-665, hsa-miR-670-3p, hsa-miR-6715b-5p, hsa-miR-6717-5p, hsa-miR-6720-5p, hsa-miR-6727-3p, hsa-miR-6731-5p, hsa-miR-6732-3p, hsa-miR-6736-3p, hsa-miR-6739-3p, hsa-miR-6745, hsa-miR-6747-3p, hsa-miR-6748-3p, hsa-miR-6749-3p, hsa-miR-6758-5p, hsa-miR-6760-5p, hsa-miR-6770-5p, hsa-miR-6777-5p, hsa-miR-6778-3p, hsa-miR-6779-5p, hsa-miR-6780a-5p,
hsa-miR-6785-5p, hsa-miR-6787-3p, hsa-miR-6787-5p, hsa-miR-6788-5p, hsa-miR-6792-3p, hsa-miR-6792-5p, hsa-miR-6799-5p, hsa-miR-6804-3p, hsa-miR-6807-5p, hsa-miR-6811-3p, hsa-miR-6814-5p, hsa-miR-6816-5p, hsa-miR-6832-3p, hsa-miR-6833-5p, hsa-miR-6834-3p, hsa-miR-6847-5p, hsa-miR-6849-3p, hsa-miR-6856-5p, hsa-miR-6861-3p, hsa-miR-6861-5p, hsa-miR-6864-3p, hsa-miR-6870-3p, hsa-miR-6872-3p, hsa-miR-6873-5p, hsa-miR-6876-5p,
hsa-miR-6883-5p, hsa-miR-6884-5p, hsa-miR-6889-5p, hsa-miR-6890-3p, hsa-miR-6892-3p, hsa-miR-7-5p, hsa-miR-7106-5p, hsa-miR-7151-3p, hsa-miR-7156-5p, hsa-miR-744-3p, hsa-miR-766-3p, hsa-miR-766-5p, hsa-miR-7703, hsa-miR-7851-3p, hsa-miR-8053, hsa-miR-8084, hsa-miR-8085, hsa-miR-8485, hsa-miR-873-3p, hsa-miR-887-5p
